Transcription factor: JDP2 (Jun dimerization protein 2)
Species: Homo sapiens
Database: ChEA3 tissue library, upper GI
Content: genes co-expressed with the factor in samples of this tissue

Co-expressed genes (300):
RP1-101G11.2, RP4-764D2.1, RP1-303A1.1, AC130464.1, ZG16B, PABIR1, ADAT3, PPM1M, PEX10, PALM3, AC108059.2, NBPF2P, ZBTB40, RP11-177C12.4, TADA2B, RP11-158N24.1, KARS1P1, RPL18AP2, RPL26P34, FABP5P11, LDHBP2, ANKS6, ATP5MC2P3, RP11-445N18.3, RPL13AP23,
OR7E5P, RPL31P35, TBC1D16, HABP4, RPL17P44, CTD-3214H19.12, OTUD5, RPL31P2, C19orf73, MRPL44, RAF1, LGR6, NEFH, SAMD11, RP11-466F5.3, PPP4R1L, ZFTRAF1, MIEF1, TAGLN2P1, COX7B2, RNF32, TMEM87B, HEG1, PCDHB3, RP11-497H16.8,
FOXK1, MAGEB3, GSKIP, ARGFXP2, RPL18AP7, TPCN1, ASIC3, RP11-15J10.8, BEGAIN, BEST2, CTC-458A3.1, RP11-798K23.5, CTD-3131K8.1, TMEM198B, XPNPEP2, PLXNA1, ZCCHC14, SLC25A24, RPL6P7, ZMYM6, RPL23AP61, RP11-463H24.1, AL135787.1, RP11-506B6.7, CTD-2021K4.1,
RP2, SLC38A7, SYNPO, IGHD, EEF1A1P5, CSTF2T, CICP7, RPL5P23, RPL26P3, RPS2P52, NOC2LP1, TTC13, STIMATE, SNX33, ATPAF1, SPATA31H1, MARK2, SEC22C, ST3GAL1, ADAM8, ST6GALNAC4, MTND6P18, SYPL2, RECQL, MGAT5,
RP11-51F16.8, SACM1L, CTD-2410N18.1, RP11-163G10.2, TRIM60P18, RP11-112J1.1, AC009487.6, PCDHB7, WDR44, CEACAM3, ABC13-47488600E17.1, RP11-341D18.5, AC027612.4, NUDT19P5, TPSAB1, LONRF2P2, IGHV3OR16-13, RP11-198M15.1, CTB-187L3.1, CASTOR2, VEZT, GTF2IP3, ZNF209P, RP11-259G18.1, RP11-557J10.3,
FRG1FP, SYCE1, ALPK3, TATDN1P1, ITPRIPL2, AIMP2, AC005795.1, CTC-429P9.4, RP11-1084A12.1, VIT, HNRNPMP1, RP13-383K5.4, PBX2P1, SLC25A1P5, RP11-281O15.7, FOSL2, ATP8B4, TMPRSS6, SMPD1, RP1-47A17.1, ATP5F1AP2, RP5-875O13.7, ASB1, MAN1A1, MTCO3P13,
CNTN1, SIGLEC1, RP3-375P9.2, DPH3P1, FOXO3B, KLF13, TMCO5A, CH17-60O17.7, RP11-1046B16.1, TMEM222, RPAP3, XIAP, NSMCE3, RP11-84H6.1, CD163, EDC4, ARHGEF37, AP5B1, JADE2, DENND11, MED20, ITGB3, DNASE1L2, RPL17P50, CTD-2370N5.3,
GGA1, VSIG8, KLHL36, NOC2L, RPL6P27, RPL23A, MBD6, GATA2, RP11-512F24.1, PCMTD1, IL10RA, EEF2K, RPRD2, UBE4B, TLN2, AP000354.2, FBXO31, TMC5, LLGL1, RP11-452G18.2, FAM20C, UQCRFS1P1, MGAT1, RPL21P17, ERO1B,
ZC3H4, WIPI2, H2AC7, HEY2, PLXND1, AC004980.7, C8orf88, IFNLR1, GFI1, RP11-701H24.9, RPS4XP22, CIBAR1P1, MPI, CETN4P, KCNAB2, ASAP2, RASSF3, DKC1, TBC1D2B, LIN9, NRXN3, RP11-229M1.2, SECTM1, NNMT, SUPT16HP1,
LCN10, TBC1D24, EEF1A1P11, PACSIN3, RP11-745O10.4, SLC36A1, RP11-10G12.2, TEN1-CDK3, NACC2, SEMA4A, DPP9, ANKRD50, IKZF1, AGAP12P, INSL3, HCLS1, EIF4A2, GCHFR, KIAA1614, HMGB3P17, CMTM1, HSD17B8, TPSB2, OR7E21P, PDE8A,
ANO2, SH3BP5L, CCAR1, GAS7, BTBD7, MNMIP1, FTH1P5, BLTP2, OTUB2, UBAP2, IP6K1, TBC1D20, HERC3, ZFP91, DNAJC5, MGAT3, FAM156B, BRI3, RP11-715I4.1, LTBR, OR4F13P, C4B, CCNL1, PPP1R16B, RP11-408P14.1,
DHX36, TNFRSF17, AC145212.2, SPPL2B, IGKV1-9, MRC1, RPL21, ERGIC2, RP11-546B8.5, SLC5A5, ZNF75A, ZNF134, CHRDL2, SSTR1, ADCY9, CTC-484M2.1, RPS19P3, CCDC85C, COPA, RP11-295K3.1, RPE, MEPCE, RP11-805L22.2, CTC-329H14.1, TMEM217
